GO term: replication-born double-strand break repair via sister chromatid exchange
Species: Schizosaccharomyces pombe
Database: Gene Ontology annotations
Description: The repair of a replication-born double-strand DNA break in which the DNA molecule is repaired using the homologous sequence of the sister chromatid which serves as a template to repair the breaks.
Identifier: GO:1990414
Synonyms: replication-born DSB repair by SCE
Parent terms: is a double-strand break repair via homologous recombination
Aspect: biological process
Evidence codes: IBA biological aspect of ancestor

Genes annotated directly (2):
- mis4 (adherin Mis4): involved in, IBA
- rad21 (mitotic cohesin complex non-SMC subunit Rad21): involved in, IBA
